Set: lysophosphatidylcholine
Species: Homo sapiens
Database: Harmonizome dataset GeneRIF Biological Term Annotations
Description: A compound resulting from partial hydrolysis of a phosphatidylcholine which removes one of the fatty acid groups. (Chemical Entities of Biological Interest Ontology, CHEBI_60479)
Set type: biological term
Association: gene-biological term associations from literature-supported statements describing functions of genes
Measurement: association by literature curation

Genes (20):
ABCA1 ALPI DDAH2 GPR132 GPR4 LIPG LPCAT3 NT5E OLR1 PLA2G4A PLA2G4C PLA2G6 PLA2G7 PLAT PRKD2 PTGS2 SELP SLC3A2 TRPC6 VCAM1
